# regulation of presynapse organization

Organism: Homo sapiens
Source: Harmonizome dataset GO Biological Process Annotations 2023
Set type: biological process
Association: gene-biological process associations from curated gene annotations
Measurement: association by literature curation

Genes (17):
LRRC4B, WNT7A, EIF4G1, VPS35, MDGA1, APP, LRFN4, GPC4, SLITRK2, LRFN5, LRRTM3, IL1RAPL1, SLITRK1, SNCA, IL1RAPL2, WNT3A, SLITRK3

Link: http://amigo.geneontology.org/amigo/term/GO_0099174
